Organism: Gallus gallus
Source: Gene Ontology annotations
Aspect: molecular function
Evidence codes: IBA biological aspect of ancestor; IEA electronic annotation

Genes annotated directly (1):
- BECN1 (beclin 1): enables, IBA; IEA

Genes annotated directly: enables, IEA (8):
A0A8V0YJ50, AXL, DAB2IP, IGF1R, INSR, INSRR, LCK, LOC107051846

Further genes annotated to more specific terms (8):
- CD2AP (CD2 associated protein)
- FAM83A (family with sequence similarity 83 member A)
- GSN (gelsolin)
- PIK3AP1 (phosphoinositide-3-kinase adaptor protein 1)
- PIK3R1 (phosphoinositide-3-kinase regulatory subunit 1)
- PIK3R2 (phosphoinositide-3-kinase regulatory subunit 2)
- PTPN13 (protein tyrosine phosphatase, non-receptor type 13)
- SACK1B (scaffolding CK1 anchoring protein B)

GO term: phosphatidylinositol 3-kinase binding
Binding to a phosphatidylinositol 3-kinase, any enzyme that catalyzes the addition of a phosphate group to an inositol lipid at the 3' position of the inositol ring.
Identifier: GO:0043548
Synonyms: phosphoinositide 3-kinase binding; PI3K binding
Parent terms: is a protein binding
Child terms with annotated genes: phosphatidylinositol 3-kinase regulatory subunit binding (8); phosphatidylinositol 3-kinase catalytic subunit binding (2)
